Organism: Canis lupus familiaris
Source: Gene Ontology annotations
Aspect: biological process
Evidence codes: IEA electronic annotation

Genes annotated directly (2):
- PARP1 (poly(ADP-ribose) polymerase 1): involved in, IEA
- XRCC1: involved in, IEA

Further genes annotated to more specific terms (1):
RPS3

GO term: regulation of base-excision repair
Any process that modulates the frequency, rate or extent of base-excision repair.
Identifier: GO:1905051
Synonyms: regulation of BER
Parent terms: is a regulation of DNA repair
Regulates: regulates base-excision repair
Child terms with annotated genes: positive regulation of base-excision repair (1)
